# monoatomic cation channel activity

Organism: Rattus norvegicus
Source: Gene Ontology annotations
Aspect: molecular function
Evidence codes: IBA biological aspect of ancestor; IDA direct assay; IEA electronic annotation; IMP mutant phenotype; ISO sequence orthology; ISS sequence or structural similarity; NAS non-traceable author statement; TAS traceable author statement

Enables the energy-independent facilitated diffusion of a monoatomic cation through a transmembrane aqueous pore or channel.

Genes annotated directly (20):
- Nalcn (sodium leak channel, non-selective): enables, IEA; ISS; IBA; ISO
- Grin2d (glutamate ionotropic receptor NMDA type subunit 2D): enables, IDA PMID:7512349
- Trpc7 (transient receptor potential cation channel, subfamily C, member 7): enables, TAS PMID:12787073; IEA
- Piezo1 (piezo-type mechanosensitive ion channel component 1): enables, ISS; ISO
- Grin2a (glutamate ionotropic receptor NMDA type subunit 2A): contributes to, IDA PMID:12408866 | enables, IEA; ISO
- Trpc6 (transient receptor potential cation channel, subfamily C, member 6): enables, IDA PMID:11278449; IEA; ISO
- Grin2c (glutamate ionotropic receptor NMDA type subunit 2C): enables, IDA PMID:8428958; IEA; ISO
- Trpv4 (transient receptor potential cation channel, subfamily V, member 4): enables, IDA PMID:11081638; ISS; IEA; ISO
- Trpm2 (transient receptor potential cation channel, subfamily M, member 2): enables, ISS; ISO
- Pkd1l3 (polycystin 1 like 3, transient receptor potential channel interacting): contributes to, ISO
- Trpm7 (transient receptor potential cation channel, subfamily M, member 7): enables, IDA PMID:11161216
- Slc6a4 (solute carrier family 6 member 4): enables, IDA PMID:14642278; IDA PMID:8968583
- Pkd1 (polycystin 1, transient receptor potential channel interacting): contributes to, IBA | enables, IEA; ISO
- Kcne2 (potassium voltage-gated channel subfamily E regulatory subunit 2): enables, TAS PMID:10219239
- Grina (glutamate ionotropic receptor NMDA type subunit associated protein 1): enables, NAS PMID:1719427
- Trpv1 (transient receptor potential cation channel, subfamily V, member 1): enables, IDA PMID:12598622
- Grin3b (glutamate ionotropic receptor NMDA type subunit 3B): enables, IDA PMID:11823786
- Tomm40 (translocase of outer mitochondrial membrane 40): enables, IDA PMID:15347672
- Trpm6 (transient receptor potential cation channel, subfamily M, member 6): enables, NAS PMID:16109804; IEA; ISO
- Pkd2l1 (polycystin 2 like 1, transient receptor potential cation channel): contributes to, IEA; ISO | enables, IEA; ISO

Genes annotated directly: enables, IBA (7):
Calhm3, Unc80, Calhm4, Calhm1, Calhm5, Calhm2, Calhm6

Genes annotated directly: enables, IEA; ISO (4):
- P2rx1 (purinergic receptor P2X 1)
- Trpm3 (transient receptor potential cation channel, subfamily M, member 3)
- Trpv2 (transient receptor potential cation channel, subfamily V, member 2)
- Trpv3 (transient receptor potential cation channel, subfamily V, member 3)

Genes annotated directly: enables, IEA (14):
- Mcoln3 (mucolipin TRP cation channel 3)
- Scn10a (sodium voltage-gated channel alpha subunit 10)
- Scn2a (sodium voltage-gated channel alpha subunit 2)
- Scn11a (sodium voltage-gated channel alpha subunit 11)
- Scn8a (sodium voltage-gated channel alpha subunit 8)
- Scn4a (sodium voltage-gated channel alpha subunit 4)
- Scn1a (sodium voltage-gated channel alpha subunit 1)
- Scn5a (sodium voltage-gated channel alpha subunit 5)
- Scn3a (sodium voltage-gated channel alpha subunit 3)
- Mcoln1 (mucolipin TRP cation channel 1)
- Trpc3 (transient receptor potential cation channel, subfamily C, member 3)
- Scn9a (sodium voltage-gated channel alpha subunit 9)
- Mcoln2 (mucolipin TRP cation channel 2)
- Scn7a (sodium voltage-gated channel alpha subunit 7)

Genes annotated directly: enables, ISO (9):
Asic3, Trpc1, Trpm1, Grin2b, Asic2, Asic1, Trpc4, Grin1, Piezo2

Complexes and other annotated entities (1):
- Inward rectifying potassium channel complex, Kir6.2-SUR2A: enables, IMP (has input rubidium(1+); part of response to ATP) PMID:26621776

Further genes annotated to more specific terms (275):
Abcc8 Abcc9 Ano1 Ano10 Ano6 Ano9 Aqp1 Asic4 Asic5 Atp5f1a Atp5f1b Atp5f1c Atp5f1d Atp5f1e Atp5mc1 Atp5me Atp5mf Atp5mg Atp5pb Atp5pd Atp5pf Atp5po Best2 Bnip1 Cachd1
Cacna1a Cacna1b Cacna1c Cacna1d Cacna1e Cacna1f Cacna1g Cacna1h Cacna1i Cacna1s Cacna2d1 Cacna2d2 Cacna2d3 Cacna2d4 Cacnb1 Cacnb2 Cacnb3 Cacnb4 Cacng1 Cacng2 Cacng3 Cacng4 Cacng5 Cacng7 Cacng8
Catsper1 Catsper2 Catsper3 Catsper4 Ccdc51 Chrna1 Chrna10 Chrna2 Chrna3 Chrna4 Chrna5 Chrna6 Chrna7 Chrna9 Chrnb1 Chrnb2 Chrnb3 Chrnb4 Chrnd Chrne Chrng Clns1a Cnga1 Cnga2 Cnga3
Cnga4 Cngb1 Cngb3 Faim2 Fxyd4 Ghitm Gpm6a Gria1 Gria2 Gria3 Grik1 Grik2 Grik3 Grik4 Grik5 Grin3a Grm7 Hcn1 Hcn2 Hcn3 Hcn4 Htr1b Htr3a Htr3b Hvcn1
Itpr1 Itpr2 Itpr3 Kcna1 Kcna10 Kcna2 Kcna3 Kcna4 Kcna5 Kcna6 Kcna7 Kcnab1 Kcnab2 Kcnab3 Kcnb1 Kcnb2 Kcnc1 Kcnc2 Kcnc3 Kcnc4 Kcnd1 Kcnd2 Kcnd3 Kcne1 Kcne3
Kcne4 Kcne5 Kcnf1 Kcng1 Kcng2 Kcng3 Kcng4 Kcnh1 Kcnh2 Kcnh3 Kcnh4 Kcnh5 Kcnh6 Kcnh7 Kcnh8 Kcnip2 Kcnj1 Kcnj10 Kcnj11 Kcnj12 Kcnj13 Kcnj14 Kcnj15 Kcnj16 Kcnj2
Kcnj3 Kcnj4 Kcnj5 Kcnj6 Kcnj8 Kcnj9 Kcnk1 Kcnk10 Kcnk12 Kcnk13 Kcnk15 Kcnk16 Kcnk18 Kcnk2 Kcnk3 Kcnk4 Kcnk5 Kcnk6 Kcnk7 Kcnk9 Kcnma1 Kcnmb1 Kcnmb2 Kcnmb3 Kcnmb4
Kcnn1 Kcnn2 Kcnn3 Kcnn4 Kcnq1 Kcnq2 Kcnq3 Kcnq4 Kcnq5 Kcns1 Kcns2 Kcns3 Kcnt1 Kcnt2 Kcnu1 Kcnv1 Kcnv2 LOC100361879 Lrg1 Lrrc26 Lrrc38 Lrrc52 Lrrc55 Mcu mt-Atp6
mt-Atp8 Ncs1 Oprm1 Orai1 Orai2 Orai3 Otop1 Otop2 Otop3 P2rx2 P2rx3 P2rx4 P2rx5 P2rx6 P2rx7 Panx1 Panx3 Pex5l Pkd1l1 Pkd1l2 Pkd2l2 Pkdrej Psen1 Rimbp2 Ryr1
Ryr2 Ryr3 Scn2b Scn3b Scn4b Scnn1a Scnn1b Scnn1g Sec61a1 Sec61a2 Slc24a1 Slc24a2 Slc24a3 Slc24a4 Slc24a5 Slc4a11 Slc7a11 Snap25 Stim1 Stim2 Sting1 Taf3 Tmbim6 Tmbim7 Tmc1
Tmc2 Tmco1 Tmem109 Tmem150c Tmem175 Tmem37 Tmem38a Tmem38b Tmem43 Tmem63a Tmem63b Tmem63c Tpcn1 Tpcn2 Trpa1 Trpc2 Trpc5 Trpm4 Trpm5 Trpm8 Trpv5 Trpv6 Tspoap1 Vdac1 Xndc1n

Identifier: GO:0005261
Synonyms: cation diffusion facilitator activity
Parent terms: is a monoatomic ion channel activity; is a monoatomic cation transmembrane transporter activity
Child terms with annotated genes: calcium channel activity (120); potassium channel activity (123); sodium channel activity (49); proton channel activity (26); voltage-gated monoatomic cation channel activity (145); temperature-gated cation channel activity (2); ligand-gated monoatomic cation channel activity (124); mechanosensitive monoatomic cation channel activity (8); osmolarity-sensing monoatomic cation channel activity (6)
